MAP2K7 (mitogen-activated protein kinase kinase 7)
Homo sapiens, KEA3, PhosphoSitePlus 2021 library

Content: substrates from PhosphoSitePlus

Substrates (4):
- FADD (Fas associated via death domain)
- MAPK8 (mitogen-activated protein kinase 8)
- MAPK9 (mitogen-activated protein kinase 9)
- MAPK10 (mitogen-activated protein kinase 10)
